Organism: Sus scrofa
Source: Gene Ontology annotations
Aspect: biological process
Evidence codes: IEA electronic annotation

Genes annotated directly: involved in, IEA (4):
- VPS54 (VPS54 subunit of GARP complex)
- SLC17A6 (solute carrier family 17 member 6)
- SLC1A1 (solute carrier family 1 member 1)
- SLC1A3 (solute carrier family 1 member 3)

Further genes annotated to more specific terms (17):
SLC25A13, TTYH2, SLC25A12, SLC1A5, SLC1A7, SLC25A22, SLC17A7, SLC1A4, SLC7A11, ARL6IP5, SLC38A6, SLC7A13, SLC17A8, SLC1A6, TTYH3, SLC1A2, SLC3A1

GO term: L-glutamate import
The directed movement of L-glutamate, the L-enantiomer of the anion of 2-aminopentanedioic acid, into a cell or organelle.
Identifier: GO:0051938
Synonyms: L-glutamate uptake
Parent terms: is a dicarboxylic acid transport; is a acidic amino acid transport; is a L-amino acid transport
Child terms with annotated genes: L-glutamate transmembrane transport (20)
